Organism: Homo sapiens
Source: Harmonizome dataset GAD Gene-Disease Associations
Set type: disease
Association: gene-disease associations curated from genetic association studies
Measurement: genetic association by data aggregation from genome-wide association and other genetic association studies

Genes (9):
AGT, EDN1, EDNRA, AGTR1, NOS3, ACE, ADRB1, SLC6A4, GNAS

Gene set: syncope, vasovagal
